PMC9727756-media-2.pdf-6-LATS2 LATS2
Homo sapiens, Enrichr library Rummagene kinases

Study: PMC9727756
Set type: gene sets mined from supplementary tables of open-access papers
Resource: https://rummagene.com/

Genes (49):
- ABI3BP (ABI family member 3 binding protein)
- AKAIN1 (A-kinase anchor inhibitor 1)
- AP3D1 (adaptor related protein complex 3 subunit delta 1)
- ATP5ME (ATP synthase membrane subunit e)
- BICDL2 (BICD family like cargo adaptor 2)
- CALR3 (calreticulin 3)
- CHST5 (carbohydrate sulfotransferase 5)
- CHST6 (carbohydrate sulfotransferase 6)
- CSMD3 (CUB and Sushi multiple domains 3)
- CYFIP1 (cytoplasmic FMR1 interacting protein 1)
- DYRK1A (dual specificity tyrosine phosphorylation regulated kinase 1A)
- DYRK1B (dual specificity tyrosine phosphorylation regulated kinase 1B)
- ELOA (elongin A)
- ELP1 (elongator acetyltransferase complex subunit 1)
- EPPK1 (epiplakin 1)
- ESYT2 (extended synaptotagmin 2)
- FARSB (phenylalanyl-tRNA synthetase subunit beta)
- GRK1 (G protein-coupled receptor kinase 1)
- HSF1 (heat shock transcription factor 1)
- IL15RA (interleukin 15 receptor subunit alpha)
- KLHDC3 (kelch domain containing 3)
- KMT2C (lysine methyltransferase 2C)
- KRT74 (keratin 74)
- LEF1 (lymphoid enhancer binding factor 1)
- LINGO1 (leucine rich repeat and Ig domain containing 1)
- MOGS (mannosyl-oligosaccharide glucosidase)
- MYCBPAP (MYCBP associated protein)
- NR1H4 (nuclear receptor subfamily 1 group H member 4)
- PBDC1 (polysaccharide biosynthesis domain containing 1)
- PCDHA1 (protocadherin alpha 1)
- PCSK5 (proprotein convertase subtilisin/kexin type 5)
- PGAM1 (phosphoglycerate mutase 1)
- PGAM4 (phosphoglycerate mutase family member 4)
- PKM (pyruvate kinase M1/2)
- PLEKHF1 (pleckstrin homology and FYVE domain containing 1)
- PLSCR5 (phospholipid scramblase family member 5)
- PRMT6 (protein arginine methyltransferase 6)
- PTPN13 (protein tyrosine phosphatase non-receptor type 13)
- RPTOR (regulatory associated protein of MTOR complex 1)
- RTCB (RNA 2',3'-cyclic phosphate and 5'-OH ligase)
- SAMD12 (sterile alpha motif domain containing 12)
- SDC2 (syndecan 2)
- SIN3A (SIN3 transcription regulator family member A)
- TBX18 (T-box transcription factor 18)
- TCEANC (transcription elongation factor A N-terminal and central domain containing)
- TRIM34 (tripartite motif containing 34)
- ZBTB35 (zinc finger and BTB domain containing 35)
- ZC3HAV1L (ZC3HAV1 like)
- ZNF707 (zinc finger protein 707)
